Organism: Xenopus laevis
Source: Alliance of Genome Resources disease annotations
Evidence codes: IEA electronic annotation

Associated genes (2):
- mcoln1.L (mucolipin TRP cation channel 1 L homeolog): implicated via orthology, IEA based on MCOLN1 (Hsa)
- mcoln1.S (mucolipin TRP cation channel 1 S homeolog): implicated via orthology, IEA based on MCOLN1 (Hsa)

Disease: Lisch epithelial corneal dystrophy
An epithelial and subepithelial dystrophy that is characterized by bilateral or unilateral, gray, band-shaped, and feathery opacities that sometimes appeared in whorled patterns and that has material basis in the MCOLN1 gene on Chr. 19.
Identifier: DOID:0060450
Synonyms: band-shaped and whorled microcystic corneal epithelial dystrophy; LECD
Parent terms: is a epithelial and subepithelial dystrophy; is a X-linked dominant disease
